# long defecation cycle

Organism: Caenorhabditis elegans
Source: WormBase phenotype annotations

The mean time between the onset of the defecation motor program is greater than that observed for control animals.

Genes whose perturbation gives this phenotype (41):
- C02C6.16: (allele) WBPaper00002892
- C08A9.3 (SID1 transmembrane family member 1): (RNAi) WBPaper00040902
- C50H2.9: (allele) WBPaper00065640
- calu-1 (EF-hand domain-containing protein;Reticulocalbin-3): (allele) WBPaper00035135; (RNAi) WBPaper00035135
- clk-1 (NADPH-dependent 3-demethoxyubiquinone 3-hydroxylase, mitochondrial): (allele) WBPaper00031896; (allele) WBPaper00051094
- clk-2 (Telomere length regulation protein clk-2): (RNAi) WBPaper00004951
- clk-3: (allele) WBPaper00031896
- cls-1 (Protein CLASP-1): (RNAi) WBPaper00004951
- cyp-33C8 (CYtochrome P450 family): (RNAi) WBPaper00040902
- cyp-33E1 (CYtochrome P450 family): (RNAi) WBPaper00040902
- cyp-37A1 (CYtochrome P450 family): (RNAi) WBPaper00040902
- dbd-5 (uncharacterized protein): (RNAi) WBPaper00006039
- dec-1: (allele) WBPaper00002315
- dec-11: (allele) WBPaper00002315
- dec-12: (allele) WBPaper00002315
- dec-2: (allele) WBPaper00002315
- dec-7 (Defecation cycle abnormal dec-7): (allele) WBPaper00002315
- dyn-1 (Dynamin): (allele) WBPaper00002892
- exc-15 (NADP-dependent oxidoreductase domain-containing protein): (RNAi) WBPaper00040902
- frh-1 (Frataxin, mitochondrial): (RNAi) WBPaper00035867; (RNAi) WBPaper00028282; (RNAi) WBPaper00041842
- fshr-1 (G-protein coupled receptors family 1 profile domain-containing protein): (allele) WBPaper00065640
- gon-14 (HAT C-terminal dimerization domain-containing protein): (RNAi) WBPaper00024213
- haf-4 (ABC-type antigen peptide transporter): (allele) WBPaper00033097
- haf-9 (ABC-type antigen peptide transporter): (allele) WBPaper00033097
- hipr-1 (Huntington interacting protein related 1): (RNAi) WBPaper00031088
- inos-1 (Inositol-3-phosphate synthase): (RNAi) WBPaper00031535
- itr-1 (Inositol 1,4,5-trisphosphate receptor itr-1): (allele) WBPaper00002315
- kqt-3 (Potassium voltage-gated channel subfamily KQT member 1): (allele) WBPaper00031896
- mir-240 (ncRNA): (allele) WBPaper00031335
- mir-786 (ncRNA): (allele) WBPaper00031335
- mir-8203 (ncRNA): (allele) WBPaper00031335
- nhx-2 (Na(+)/H(+) exchanger protein 2): (RNAi) WBPaper00031539
- phb-1 (Mitochondrial prohibitin complex protein 1): (RNAi) WBPaper00006039
- phb-2 (Mitochondrial prohibitin complex protein 2): (RNAi) WBPaper00006039
- sams-1 (putative S-adenosylmethionine synthase 1): (allele) WBPaper00066538
- shn-1 (Protein shank): (RNAi) WBPaper00006456; (RNAi) WBPaper00037962
- sod-2 (Superoxide dismutase): (RNAi) WBPaper00040902
- sod-3 (Superoxide dismutase): (RNAi) WBPaper00040902
- ubh-1 (Ubiquitin carboxyl-terminal hydrolase): (allele) WB:WBVar00249566
- ZK484.10 (ncRNA): (allele) WBPaper00033097
- ZK484.9 (ncRNA): (allele) WBPaper00033097

Identifier: WBPhenotype:0000208
Parent terms: is a defecation cycle variant
